# metanephric macula densa development

Organism: Gallus gallus
Source: Gene Ontology annotations
Aspect: biological process
Evidence codes: IEA electronic annotation

The process whose specific outcome is the progression of the metanephric macula densa over time, from its formation to the mature structure. The metanephric macula densa is an area of specialized cells in the distal tubule of the metanephros that makes contact with the vascular pole of the glomerulus.

Genes annotated directly (1):
- POU3F3 (POU class 3 homeobox 3): involved in, IEA

Identifier: GO:0072227
Parent terms: is a macula densa development; is a metanephric nephron epithelium development; part of metanephric juxtaglomerular apparatus development
